PFOCR Pathway Figure Associations 2024
Organism: Homo sapiens
Source: Harmonizome
Sets of genes/proteins extracted from pathway figures in research publications using optical character recognition, updated for 2024

PMC10908104__F2: C9orf72, FUS, SOD1
  ALS disease pathological signaling pathway (Pathway Figure Optical Character Recognition, )
PMC11015399__F1: MST1, NF2, PVR, RHO
  Hippo signalling pathway and its impact on eye diseases (Pathway Figure Optical Character Recognition, )
PMC1876750__F2: BPTF, CAT, KEAP1
  Focal Adhesions Regulate AB Signaling & Cell Death in Alzheimer’s Disease (Pathway Figure Optical Character Recognition, )
PMC10779351__F3: G6PD, MNT, SENP1
  NADPH in Insulin Secretion from Pancreatic Beta-Cells (Pathway Figure Optical Character Recognition, )
PMC10878151__F2: JUN, MTOR, SMAD2, SMAD3, SMAD4, SMAD7
  Crosstalk between TGF‑B/SMAD and other pathways (Pathway Figure Optical Character Recognition, )
PMC10121353__F8: AGT, APP, BAGE, MCAM, PC
  Main nodes of AGE-RAGE signaling pathway (Pathway Figure Optical Character Recognition, )
PMC2394714__F10: EGFR, RHOA, SMAD2, SMAD3, SMAD4, SRC
  TGFB1-induced PAI-1 expression in VSMC (Pathway Figure Optical Character Recognition, )
PMC2515131__F2: GRB2, KIT, LAT, SHE
  Signal transduction events initiated by Kit and FcERI leading to specific mast cell responses, and the integration of these pathways for the synergistic enhancement of mast cell mediator release (Pathway Figure Optical Character Recognition, )
PMC11091328__F1: ATF4, ATF6, GRP, SIRT1, XBP1
  Regulatory mechanisms of SIRT1 on ER stress and NFKB signaling pathways (Pathway Figure Optical Character Recognition, )
PMC2063819__F7: ARF6, COIL, RAC1, TAMALIN
  The newly identified NT3-activated signaling pathway (Pathway Figure Optical Character Recognition, )
PMC10527779__F3: PICALM, PINK1, SIGMAR1
  Biochemical and Molecular Pathways in Neurodegenerative Diseases: An Integrated View (Pathway Figure Optical Character Recognition, )
PMC1592599__F1: FADD, TNF, TRADD, TRAF2
  TNFA signaling pathway leading to apoptosis or proliferation of the cells (Pathway Figure Optical Character Recognition, )
PMC10616926__F1: BAX, BCL2, CD36
  Schematic drawing of the major neuroprotective signaling pathways regulated by ghrelin and GHS (Pathway Figure Optical Character Recognition, )
PMC10925712__F1: KLHL27
  Schematic biosynthetic pathways of tocopherol and tocotrienol synthesis (Pathway Figure Optical Character Recognition, )
PMC2533145__F10: ADH4, ADH6, ENO1, ENO2, TPI1
  Rap1 and glycolytic/TCA cycle reaction (Pathway Figure Optical Character Recognition, )
PMC1774101__F4: CCR3, CCR5, CD40, ICAM1, VCAM1
  Proposed framework for recruitment of T cells into the gut mucosa by activated CD40L+ platelets (Pathway Figure Optical Character Recognition, )
PMC2584013__F23: APAF1, BID, FADD, RAC1, TRADD, TRAF2
  TNF-induced and ROS-dependent events in target cells: the role of JNK activation in mediating cell death (Pathway Figure Optical Character Recognition, )
PMC10380015__F2: IL18BP, IL1R1, IL33, IL36A, MYD88, TRAF6
  Challenges and Future Trends in Atopic Dermatitis (Pathway Figure Optical Character Recognition, )
PMC10420321__F8: IL33, TSLP
  Molecular mechanism underlying the beneficial effects of FJE in the OVA-induced CARAS mouse model (Pathway Figure Optical Character Recognition, )
PMC11172598__F1: ALDH1A2, CACNA1E, KIN, NUDT6
  Gene interaction network map of each group (Pathway Figure Optical Character Recognition, )
PMC10918650__F1: THRA, THRB
  l-isoleucine biosynthetic pathway in E (Pathway Figure Optical Character Recognition, )
PMC10866932__F7: CCND1, CD44, CTNNB1, METTL3, SALL4
  SALL4 promotes cancer stem-like cell phenotype and radioresistance in oral squamous cell carcinomas via methyltransferase-like 3-mediated m6A modification (Pathway Figure Optical Character Recognition, )
PMC2268796__F6: CCNB1, CDK1, RUNX2, SMAD1, SMAD5
  The signaling pathways regulating cell cycle and differentiation in tumor cells in response to shear stress (Pathway Figure Optical Character Recognition, )
PMC1869626__F2: AHR, ASNS, SCD
  Pathway analysis was performed using PathwayStudio software by importing three of the 32-up-regulated genes in our list (Pathway Figure Optical Character Recognition, )
PMC11211753__F6: PLG, SMAD2, SMAD3, SMAD4, SMAD7
  Possible mechanisms of action of TR for altering ECM turnover (Pathway Figure Optical Character Recognition, )
PMC10384366__F11: CDH1, CTNNB1, KLF4, NANOG, SOX9, TCF3
  Natural Products Regulation of Molecular Signaling Pathway in Dermal Papilla Stem Cells (Pathway Figure Optical Character Recognition, )
PMC2257939__F2: ADO, CD36, CD44, CD47, CHAD, VWF
  Bimodal genes highlighted in KEGG ECM-receptor interaction diagram (Pathway Figure Optical Character Recognition, )
PMC10311615__F11: ATG13, ATG7, MTOR, NBR1, SQSTM1, TGM2
  18Beta-glycyrrhetinic acid inhibits proliferation of gastric cancer cells through regulating the miR-345-5p/TGM2 signaling pathway (Pathway Figure Optical Character Recognition, )
PMC151138__F1: APC, IL12RB2, STAT1, STAT4
  Signaling and transcriptional pathways of Th1 differentiation and the potential role of c-Rel (Pathway Figure Optical Character Recognition, )
PMC11054859__F5: FADD, MAK, STATH
  KEGG pathway (hsa05200 pathway in cancer) (Pathway Figure Optical Character Recognition, )
